Compound: T-900607
Species: Homo sapiens
Database: DGIdb

Targets (15):
- TUBB2A (tubulin beta 2A class IIa): negative modulator; ChEMBL
- TUBA3E (tubulin alpha 3e): negative modulator; ChEMBL
- TUBA1B (tubulin alpha 1b): negative modulator; ChEMBL
- TUBA3C (tubulin alpha 3c): negative modulator; ChEMBL
- TUBA1C (tubulin alpha 1c): negative modulator; ChEMBL
- TUBB4A (tubulin beta 4A class IVa): negative modulator; ChEMBL
- TUBB8 (tubulin beta 8 class VIII): negative modulator; ChEMBL
- TUBB (tubulin beta class I): negative modulator; ChEMBL
- TUBB3 (tubulin beta 3 class III): negative modulator; ChEMBL
- TUBA4A (tubulin alpha 4a): negative modulator; ChEMBL
- TUBB2B (tubulin beta 2B class IIb): negative modulator; ChEMBL
- TUBB1 (tubulin beta 1 class VI): negative modulator; ChEMBL
- TUBB6 (tubulin beta 6 class V): negative modulator; ChEMBL
- TUBB4B (tubulin beta 4B class IVb): negative modulator; ChEMBL
- TUBA1A (tubulin alpha 1a): negative modulator; ChEMBL
